# transport vesicle

Organism: Dictyostelium discoideum
Source: Gene Ontology annotations
Aspect: cellular component
Evidence codes: IBA biological aspect of ancestor; IEA electronic annotation

Any of the vesicles of the constitutive secretory pathway, which carry cargo from the endoplasmic reticulum to the Golgi, between Golgi cisternae, from the Golgi to the ER (retrograde transport) or to destinations within or outside the cell.

Genes annotated directly (4):
- DDB_G0281859 (hypothetical protein): located in, IEA
- DDB_G0284213 (hypothetical protein): is active in, IBA
- DDB_G0290921 (hypothetical protein): is active in, IBA
- pspD (spore coat protein SP87): located in, IEA

Further genes annotated to more specific terms (34):
limC, DDB_G0292396, cpras1, ap1s1, vti1A, wimA, sec31, DDB_G0268320, sarA, sybB, DDB_G0269942, DDB_G0275331, ap1s2, sec24, sarB, sec13, DDB_G0293628, DDB_G0282209, ap1b1, sec23, DDB_G0271044, chcA, vamp7A, vamp7B, vti1B,
sybA, DDB_G0275765, sec24l, apm1, DDB_G0285365, ap1g1, DDB_G0268452, clc, DDB_G0270238

Identifier: GO:0030133
Synonyms: constitutive secretory pathway transport vesicle
Parent terms: is a cytoplasmic vesicle; part of endomembrane system
Child terms with annotated genes: trans-Golgi network transport vesicle (10); transport vesicle membrane (31); exocytic vesicle (1)
